Organism: Homo sapiens
Source: Enrichr library Rummagene signatures
Set type: gene sets mined from supplementary tables of open-access papers
Resource: https://rummagene.com/

Labelled down (54):
- ACTG2 (actin gamma 2, smooth muscle)
- AGT (angiotensinogen)
- AKAP6 (A-kinase anchoring protein 6)
- APOBEC3B (apolipoprotein B mRNA editing enzyme catalytic subunit 3B)
- APOBEC3D (apolipoprotein B mRNA editing enzyme catalytic subunit 3D)
- APOBEC3F (apolipoprotein B mRNA editing enzyme catalytic subunit 3F)
- APOBEC3G (apolipoprotein B mRNA editing enzyme catalytic subunit 3G)
- APOBEC3H (apolipoprotein B mRNA editing enzyme catalytic subunit 3H)
- ATP1B2 (ATPase Na+/K+ transporting subunit beta 2)
- BGN (biglycan)
- CDC20 (cell division cycle 20)
- CDCA3 (cell division cycle associated 3)
- CDH3 (cadherin 3)
- CDH4 (cadherin 4)
- CEACAM1 (CEA cell adhesion molecule 1)
- CEACAM21 (CEA cell adhesion molecule 21)
- CEACAM5 (CEA cell adhesion molecule 5)
- CEACAM6 (CEA cell adhesion molecule 6)
- CEACAM7 (CEA cell adhesion molecule 7)
- CENPF (centromere protein F)
- COL11A1 (collagen type XI alpha 1 chain)
- COMP (cartilage oligomeric matrix protein)
- CRLF1 (cytokine receptor like factor 1)
- DEPP1 (DEPP autophagy regulator 1)
- DLGAP5 (DLG associated protein 5)
- ELN (elastin)
- ESM1 (endothelial cell specific molecule 1)
- GLI1 (GLI family zinc finger 1)
- HLA-DRB1 (major histocompatibility complex, class II, DR beta 1)
- HLA-DRB3 (major histocompatibility complex, class II, DR beta 3)
- HLA-DRB4 (major histocompatibility complex, class II, DR beta 4)
- HLA-DRB5 (major histocompatibility complex, class II, DR beta 5)
- HR (HR lysine demethylase and nuclear receptor corepressor)
- ID1 (inhibitor of DNA binding 1)
- ID3 (inhibitor of DNA binding 3)
- IQGAP3 (IQ motif containing GTPase activating protein 3)
- KIF20A (kinesin family member 20A)
- NEK2 (NIMA related kinase 2)
- NPAS1 (neuronal PAS domain protein 1)
- PLK1 (polo like kinase 1)
- PMEL (premelanosome protein)
- PSG1 (pregnancy specific beta-1-glycoprotein 1)
- PSG3 (pregnancy specific beta-1-glycoprotein 3)
- PSG4 (pregnancy specific beta-1-glycoprotein 4)
- PSG6 (pregnancy specific beta-1-glycoprotein 6)
- PSG7 (pregnancy specific beta-1-glycoprotein 7)
- PSG8 (pregnancy specific beta-1-glycoprotein 8)
- PSG9 (pregnancy specific beta-1-glycoprotein 9)
- RNF182 (ring finger protein 182)
- SEZ6L2 (seizure related 6 homolog like 2)
- SPOCD1 (SPOC domain containing 1)
- STARD8 (StAR related lipid transfer domain containing 8)
- TAGLN (transgelin)
- TGFA (transforming growth factor alpha)

Gene list: PMC8764084-41467 2022 27996 MOESM4 ESM.xlsx-S2 3-DOWN Regulated 43 Genes
Study: PMC8764084
